Regulator (lncRNA or gene): Gm44593
Species: Homo sapiens
Database: LncTarD

Positively regulated targets (1):
- WNK1 (WNK lysine deficient protein kinase 1): Age-related hearing loss, ceRNA(miR-29b), oxidative stress(-); PMID 34967279
